microRNA set: SLC16A10
Species: Homo sapiens
Database: miEAA, NPInter mature

microRNAs (41):
- hsa-miR-128-3p
- hsa-miR-202-3p
- hsa-miR-20a-3p
- hsa-miR-216a-3p
- hsa-miR-23a-3p
- hsa-miR-23b-3p
- hsa-miR-27a-3p
- hsa-miR-27b-3p
- hsa-miR-300
- hsa-miR-302a-3p
- hsa-miR-30a-3p
- hsa-miR-30b-3p
- hsa-miR-30c-1-3p
- hsa-miR-30d-3p
- hsa-miR-30e-3p
- hsa-miR-3143
- hsa-miR-320a-3p
- hsa-miR-320b
- hsa-miR-320c
- hsa-miR-320d
- hsa-miR-3681-3p
- hsa-miR-381-3p
- hsa-miR-4293
- hsa-miR-4324
- hsa-miR-4458
- hsa-miR-4500
- hsa-miR-493-3p
- hsa-miR-494-3p
- hsa-miR-518a-3p
- hsa-miR-518c-3p
- hsa-miR-518f-3p
- hsa-miR-520e-3p
- hsa-miR-520g-3p
- hsa-miR-520h
- hsa-miR-526b-3p
- hsa-miR-543
- hsa-miR-544b
- hsa-miR-579-3p
- hsa-miR-607
- hsa-miR-93-3p
- hsa-miR-98-5p
